# MP:0009653 abnormal palate development

Organism: Mus musculus
Source: Enrichr library MGI Mammalian Phenotype 2017
Set type: genes associated with a phenotype

Genes (9):
Fgfr2, Fuz, Cdon, Hhat, Gsk3b, Bnc2, Loxl3, Irf6, Grhl3
